Human rhinovirus B52 3D
Homo sapiens, Enrichr library Virus-Host PPI P-HIPSTer 2020

Set type: human proteins that interact, or are predicted to interact, with a virus or viral protein
Resource: http://phipster.org/

Genes (26):
BRCA1, ELAVL1, TERF2, TRIB3, TP53, SUMO2, GRB2, CAND1, CD8A, KDM1A, CTNNB1, NPM1, YWHAQ, CUL3, CDK2, SKP1, VCP, HSPA4, CSNK2A1, UBC, ESR1, APP, BAG3, GSK3B, HBM,
CUL1
